Organism: Mus musculus
Source: MSigDB 2026.2.Mm, Mammalian Phenotype Ontology

Members (56):
- Apbb1ip (amyloid beta precursor protein binding family B member 1 interacting protein)
- Arhgap45 (Rho GTPase activating protein 45)
- Atm (ataxia telangiectasia mutated)
- Bach2 (BTB and CNC homology, basic leucine zipper transcription factor 2)
- Casp8 (caspase 8)
- Cd3e (CD3 antigen, epsilon polypeptide)
- Cd8b1 (CD8 subunit beta 1)
- Clock (clock circadian regulator)
- Cog6 (component of oligomeric golgi complex 6)
- Ctla4 (cytotoxic T-lymphocyte-associated protein 4)
- Dcaf12 (DDB1 and CUL4 associated factor 12)
- Dclre1c (DNA cross-link repair 1C)
- Diaph1 (diaphanous related formin 1)
- Dicer1 (dicer 1, ribonuclease type III)
- Dock2 (dedicator of cyto-kinesis 2)
- Dock8 (dedicator of cytokinesis 8)
- Dph6 (diphthamine biosynthesis 6)
- Fyn (Fyn proto-oncogene, Src family tyrosine kinase)
- Gmds (GDP-mannose 4, 6-dehydratase)
- Grk6 (G protein-coupled receptor kinase 6)
- Hcfc2 (host cell factor C2)
- Ikzf1 (IKAROS family zinc finger 1)
- Il2rb (interleukin 2 receptor, beta chain)
- Inpp5d (inositol polyphosphate-5-phosphatase D)
- Itk (IL2 inducible T cell kinase)
- Jak3 (Janus kinase 3)
- Klk10 (kallikrein related-peptidase 10)
- Lepr (leptin receptor)
- Lig4 (ligase IV, DNA, ATP-dependent)
- Lmbr1l (limb region 1 like)
- Mettl5 (methyltransferase 5, N6-adenosine)
- Nckap1l (NCK associated protein 1 like)
- Nfkb1 (nuclear factor of kappa light polypeptide gene enhancer in B cells 1, p105)
- Nwd2 (NACHT and WD repeat domain containing 2)
- Pdgfra (platelet derived growth factor receptor, alpha polypeptide)
- Plag1 (pleiomorphic adenoma gene 1)
- Plcg2 (phospholipase C, gamma 2)
- Pnp (purine-nucleoside phosphorylase)
- Ppp3cb (protein phosphatase 3, catalytic subunit, beta isoform)
- Prkdc (protein kinase, DNA activated, catalytic polypeptide)
- Ptpn6 (protein tyrosine phosphatase, non-receptor type 6)
- Ptprc (protein tyrosine phosphatase receptor type C)
- Rac2 (Rac family small GTPase 2)
- Rag1 (recombination activating 1)
- Rasgrp1 (RAS guanyl releasing protein 1)
- Rorc (RAR-related orphan receptor gamma)
- Stat1 (signal transducer and activator of transcription 1)
- Stk4 (serine/threonine kinase 4)
- Tap2 (transporter 2, ATP-binding cassette, sub-family B (MDR/TAP))
- Themis (thymocyte selection associated)
- Tnfrsf9 (tumor necrosis factor receptor superfamily, member 9)
- Trp53bp1 (transformation related protein 53 binding protein 1)
- Vav1 (vav guanine nucleotide exchange factor 1)
- Xrcc5 (X-ray repair complementing 5)
- Zap70 (zeta-chain (TCR) associated protein kinase)
- Zc3h8 (zinc finger CCCH type containing 8)

Gene list: MP_DECREASED_CD8_POSITIVE_NAIVE_ALPHA_BETA_T_CELL_NUMBER
reduction in the number of the naïve regulatory subset of T lymphocytes that are involved in MHC class I restricted interactions with a CD44-low CD62L+ phenotype
Exact source: MP:0013435
